Organism: Canis lupus familiaris
Source: Gene Ontology annotations
Aspect: biological process
Evidence codes: IEA electronic annotation

Genes annotated directly (1):
- WNT5A (Wnt family member 5A): involved in, IEA

GO term: chemorepulsion of dopaminergic neuron axon
The process in which a dopaminergic neuron growth cone is directed to a specific target site in response to a repulsive chemical cue.
Identifier: GO:0036518
Synonyms: chemorepulsion of DA axon
Parent terms: is a chemorepulsion of axon; part of dopaminergic neuron axon guidance
